GO term: homophilic cell-cell adhesion
Species: Xenopus tropicalis
Database: Gene Ontology annotations
Description: The attachment of an adhesion molecule in one cell to an identical molecule in an adjacent cell.
Identifier: GO:0007156
Parent terms: is a cell-cell adhesion
Aspect: biological process
Evidence codes: IBA biological aspect of ancestor; IEA electronic annotation

Genes annotated directly (3):
- clstn1 (calsyntenin 1): acts upstream of or within, IEA | involved in, IBA
- clstn2 (calsyntenin 2): acts upstream of or within, IEA | involved in, IBA
- clstn3 (calsyntenin 3): acts upstream of or within, IEA | involved in, IBA

Genes annotated directly: acts upstream of or within, IEA (91):
dsc3 LOC101731401 fat4 dsg1 LOC100493106 dchs1 cdhr3 cdh24 cdh3 LOC108646236 LOC100485160 LOC101734597 cdh20 ret pcdh15 cdh22 cdh4 pcdh10 LOC101732109 pcdh17 pcdh7 cdh5 pcdh8l LOC105946883 LOC105946888
pcdha6 LOC100493445 pcdh11x cdh26 cdh13 pcdh1 LOC101731450 fat3 pcdhac2 LOC105946884 LOC105946895 LOC116409533 cdh1 LOC105946889 pcdh8.2 celsr3 pcdh9 pcdha5 fat1 cdhr2 fat2 celsr1 LOC100493596 cdh2 celsr2
LOC100489479 LOC101733157 cdh11 LOC100494953 cdh12 cdh10 pcdhga3 cdh23 cdh7 pcdhgc4 LOC100493274 cdh19 LOC108646238 pcdh19 cdh16 pcdh18 pcdh12 cdh8 cdhr1 pcdha13 cdh15 LOC116411092 pcdha8 pcdhga11 LOC105946857
pcdhgb2 LOC100493382 cdh6 pcdh8 dsg2 cdh9 LOC100492690 pcdh20 cdhr4 LOC101734705 cdh17 cdhr5 dchs2 LOC101734529 fras1 cdh18

Genes annotated directly: involved in, IBA (37):
- LOC116412101 (carcinoembryonic antigen-related cell adhesion molecule 5-like)
- dscam (Down syndrome cell adhesion molecule)
- nectin1 (nectin cell adhesion molecule 1)
- cadm1 (cell adhesion molecule 1)
- LOC100498521 (carcinoembryonic antigen-related cell adhesion molecule 1)
- nexn (nexilin F-actin binding protein)
- dscaml1 (Down syndrome cell adhesion molecule like 1)
- LOC101733369 (carcinoembryonic antigen-related cell adhesion molecule 5-like)
- mdga2 (MAM domain containing glycosylphosphatidylinositol anchor 2)
- LOC100493418 (carcinoembryonic antigen-related cell adhesion molecule 8-like)
- LOC101731551 (hemicentin-1-like)
- ncam2 (neural cell adhesion molecule 2)
- LOC101732140 (carcinoembryonic antigen-related cell adhesion molecule 1)
- nectin1l2 (nectin cell adhesion molecule 1 like 2 gene 1)
- postn (periostin, osteoblast specific factor)
- nectin4 (nectin cell adhesion molecule 4)
- mdga1 (MAM domain containing glycosylphosphatidylinositol anchor 1)
- ncam1 (neural cell adhesion molecule 1)
- nectin2 (nectin cell adhesion molecule 2)
- LOC101734126 (cell adhesion molecule 2-like)
- LOC116412429 (carcinoembryonic antigen-related cell adhesion molecule 1-like)
- nectin1l2.3 (nectin cell adhesion molecule 1 like 2 gene 3)
- nectin1l2.2 (nectin cell adhesion molecule 1 like 2 gene 2)
- nectin3 (poliovirus receptor-related 3)
- LOC100498645 (uncharacterized LOC100498645)
- LOC116412375
- nectin1l1 (nectin cell adhesion molecule 1 like 1)
- cadm4 (cell adhesion molecule 4)
- LOC116410227
- XB5962542 (uncharacterized XB5962542)
- tgfbi (transforming growth factor beta induced)
- nptn (neuroplastin)
- myot (myotilin)
- cadm3 (cell adhesion molecule 3)
- bsg (basigin (Ok blood group))
- cadm2 (cell adhesion molecule 2)
- esam (endothelial cell adhesion molecule)
